# NEUROD2 (neuronal differentiation 2)

Organism: Homo sapiens
Source: ChEA3 tissue library, prostate
Content: genes co-expressed with the factor in samples of this tissue

Co-expressed genes (300):
GDPGP1, LRRC69, TNFSF13B, NEUROD1, KCNJ2, LCMT2, RPSAP48, SHOX, BTBD7P1, RP11-38O23.4, CNNM2, SLITRK4, HEPACAM, MLLT3, WIPF2, LMOD3, ZC3H8, KCNJ15, SOX11, FLVCR1, UBE2W, ATAD3C, FAM184B, GMFB, TPH1,
S1PR2, FAABTP, ME2, RRP15, NPM1P40, BICC1, RP11-44M6.3, TTC28, RNF24, PAQR8, DOCK7, PCDHGA10, RP4-569D19.5, RIPOR2, RNF168, RAB12, PLEKHA3, ZNF419, LRAT, TNPO1, FBXL18, MOG, BTN3A2, SINHCAFP3, KCNJ3,
NEGR1, NCALD, PSG2, SKIL, CNOT6L, PRRG3, ZNG1C, HNRNPA1P54, YIPF4, CADM1, USP8, CEBPZOS, ZNF397, HYCC1, STRIP2, PPARA, PLCE1, FOXP1, AC092933.4, PARD6B, CXCL14, NDUFV3, SLC13A5, MARVELD2, RP11-325O24.5,
PHACTR1, ANKRD54, IDH2, RO60, EI24, OXA1L, GPM6A, ZNF121, GOLM2, RP11-157L3.11, NEDD9, MSX1, ABL2, CTD-2062F14.2, SSTR2, BMPR1B, ZNF302, TRIM13, CD47, MAFF, DNASE1, EFNA5, NABP1, RPS6KA6, GPR82,
FGF23, SLITRK5, KIN, PAQR7, B3GAT2, RAD54L2, MORC2, GPR85, MAVS, AP1M1, KLLN, RP5-1052M9.1, CELF4, SP100, ZNF26, SLC25A48, MYO10, FAM180B, MTND2P2, COX6CP6, CHST5, RP11-113I24.1, PDGFA, SLC2A11, RP11-583F2.1,
PPM1N, PURA, PPIAL4G, RP11-737O24.3, HMGN1P14, CELF5, MTHFD2P1, RP11-93O17.2, PCDH9, HSPA4, DNMT3A, MTND1P32, PRXL2C, RNASEH2B, ITFG2, CTD-2026D20.3, GREM1, RP11-24B13.2, MED28, FGF8, RP11-43P5.1, DPP6, PIPSL, GBP1P1, SLC5A2,
CD226, ZNF791, FAM124A, SPDYE7P, AC008686.1, RPS3AP46, TRBV5-3, RP1-296G17.3, RPGRIP1, CTC-479C5.12, MTATP6P20, RP11-354K4.1, ZNF688, NEK5, PCDHB1, RP11-734E19.1, YAF2, AC111200.2, PDE11A, SLC15A1, AC073065.3, RP11-90O23.1, PTGIR, BRICD5, ARID3A,
POLR1G, MGC2752, SLC60A2P1, TBCAP3, SUN3, RP5-928E24.4, C5orf63, RP11-290O12.1, NPM1P4, KRTAP5-4, RPL23AP57, GABBR2, FOXH1, MTND4P30, RPL21P122, MTCYBP32, RMND5B, SIX3, SRPK2P1, PHKG1, TEKT3, LL0XNC01-131B10.2, RP11-480O10.2, GS1-309P15.4, RP11-44D5.1,
RP11-315D16.2, DEGS2, SHC1P2, MESD, DGCR6, SYT14, NR1I3, PTGDR2, RP11-820K3.2, DNAJC17, DPPA4, RP11-328L11.1, RP11-130L8.3, RP11-23E10.4, LIN52, RP11-10G12.2, ZNF674, LYPD4, GP1BB, AIPL1, RPL23AP38, EMILIN3, RPL12P13, SGK3, IRF2BPL,
BRD7P2, HMGB1P1, TTC39C, RP11-1109M24.14, CRLF2, HS3ST3B1, CCDC74BP1, RPL13AP6, RPL5P9, SH2D7, RP11-628J14.1, RPL12P12, RP11-345J4.5, CENATAC, TRMT10B, HOATZ, ZNF257, RNASEK-C17orf49, RP11-692M12.5, RSPH9, RP11-36C20.1, RP4-785G19.2, CSTL1, LRRC19, ZNF546,
RP11-48B14.1, THOC2, FUZ, FAM221B, B3GNT4, POLD4, FUT2BP, CCNB3P1, AL354828.1, RPS8P10, YWHAEP1, NAP1L6P, RP11-983G14.3, ANKRD19P, RPL12P27, DGAT1, TRIML2, DND1, CTC-484M2.1, ST13P2, RP11-434D2.9, ZNF788P, PPP1R27, CMB9-22P13.1, BCDIN3D,
LYPD5, DDX25, RP11-542C16.2, RP11-356M20.2, MYL10, FAM133DP, QTGAL, GRK4, COA8, TRIM72, HMGN1P37, EIF5AL1, SRP72P2, SLA2, ST13P15, ZNF66, FLRT2, AC129778.2, CRPPA, RPL12P42, SLC13A1, P2RY11, PSMD10P2, NQO2, SREK1
